Organism: Homo sapiens
Source: Harmonizome dataset GWASdb SNP-Phenotype Associations
Set type: phenotype
Association: gene-phenotype associations by manual GWAS curation
Measurement: genetic association by data aggregation from genome-wide association and other genetic association studies

Genes (283):
NOD2, IL23R, IL33R, CCHCR1, ATG16L1, CARD9, IL18RAP, SLC9A4, IL18R1, ZMIZ1, SNX20, TNFSF15, PUS10, MST1, APEH, NKX2-3, SLC9A2, UBE2L3, SBNO2, OTUD3, LACC1, CARINH, FCGR2A, BSN, INAVA,
IL1R1, RTEL1, SMAD3, GPR65, CCNY, BTNL2, IL36R, NR5A2, SEMA6A, GNA12, KSR1, SP140, PLCL1, IFNGR2, PTPN2, FUT2, DENND1B, STAT3, ZGPAT, AMT, THADA, LOC285626, SCAMP3, CEP43, TYK2,
IL10, MAML2, GSDMB, BANK1, ATG16L2, NFKB1, TTL, ANKRD55, DAP, RNASET2, CLN3, TMEM258, CACNA2D1, GCKR, LSP1, ERAP2, PPP5C, RSPO3, TNFSF8, KIF21B, DNMT3A, CDKAL1, ITLN1, PTGIR, GPR35,
IL2RA, TAP1, JAZF1, PARK7, CPEB4, BACH2, SLC22A23, PER3, ZNF365, ELF1, TEX9, MLN, SFMBT1, NKD1, SLAIN2, DSCAM, TCF4, SKAP2, ZFP90, CAVIN1, CYLD, DAG1, IL7R, IL17REL, JAK2,
TCTA, NRAD1, OSBPL3, C1orf141, SLC22A4, HLA-DQB1, NOTCH1, LYRM4, RHOA, FCHSD2, NICN1, IL26, BCAS3, CD244, PSORS1C3, ADAD1, GRK5, TSBP1, USP4, PAK6, SLC35D1, HDAC9, LOC285484, NELL1, CIITA,
ITGA9, BSN-DT, HLA-DOB, DNAI4, CDC42SE2, WDR27, CAMK2G, LDLRAD3, IL3, MYH16, CARD8, SATB2, RAPGEF5, TAB1, TMEM47, MIER1, RAPGEF6, IQCB1, ACSL6, ZDHHC23, LAMB1, ZBTB16, F11, CAPZB, CCDC169,
GPSM3, LOC728637, RUNX3, HCN1, CIBAR2, ANKRD44, ZNF664-RFLNA, TRAIP, CCDC38, FOS, CAMKV, RALGDS, IP6K1, AKAP13, NCF4, SUGT1P3, PRIM2, FNIP1, ZFPM2, TTC6, CACNA1C, NEDD4L, BATF, IL1R2, BRD2,
PLCG2, MUC21, MST1R, PRPF18, RADIL, FREM2, MON1A, ZNF532, COL11A2, FDPS, ESRRG, ROR1, RHOU, NOTCH4, ASH1L, DZIP1, EPHB2, COL23A1, TET2, CHSY3, KAZN, SPON1, SORCS2, TNXB, SEMA3F,
ATRNL1, CCDC91, SCN3A, HLA-DPB2, CLSTN2, DNAJC13, VAMP3, MACROD2, RNF5, FBXL13, AGPAT1, HPSE2, MPP2, SORCS1, BCL9, POU5F1, LDLRAD4, TBC1D1, TCF19, AGER, TAGAP, ANKS1A, GPC6, KAT6B, MB21D2,
TAP2, CLUL1, GNG2, ARHGAP19, VSTM4, CHD9, RAB6B, SLCO1B3, ZNF311, CSMD1, TEX41, NAALADL2, CD36, BRINP3, SULF2, MTMR3, QPCT, CFB, NPAS3, GDPD4, CCDC85A, HLA-DRA, FHIT, CSF2RB, MARCHF11,
SRPK1, COL19A1, SLC14A2, TUBD1, HLA-DQA2, MIPEP, FERMT1, PDE8A, TEK, HLA-C, PLPPR5, SPOCK1, NOS2, NPSR1, DNAH11, COL25A1, CNTNAP5, GRM5, SCUBE3, ITGB6, AGBL4, MINDY3, GRIN3A, RAB12, PPP2R2B,
HLA-DQB2, MYO5B, WDR46, IMMP2L, SIDT1, SLC1A2, SGCZ, DIP2B

Set: colitis
Inflammation of the COLON section of the large intestine (INTESTINE, LARGE), usually with symptoms such as DIARRHEA (often with blood and mucus), ABDOMINAL PAIN, and FEVER. (Experimental Factor Ontology, EFO_0003872)
Link: http://jjwanglab.org/gwasdb/gwasdb2/gwasdb2/go_trait/HP:0002583
